CTD Gene-Disease Associations
Organism: Homo sapiens
Source: Harmonizome
Disease-gene interactions from manually curated literature

Multiple Sulfatase Deficiency Disease: SUMF1
  OMIM mapping confirmed by DO. [SN]. (Human Disease Ontology, DOID_0050441)
SPONDYLOCOSTAL DYSOSTOSIS 1, AUTOSOMAL RECESSIVE: DLL3
Skin Fragility-Woolly Hair Syndrome: DSP
Bruck syndrome 1: FKBP10
HIGH DENSITY LIPOPROTEIN CHOLESTEROL LEVEL QUANTITATIVE TRAIT LOCUS 12: LIPC
AMYOTROPHIC LATERAL SCLEROSIS-PARKINSONISM/DEMENTIA COMPLEX 1: TRPM7
Bile Acid Malabsorption, Primary: SLC10A2
Ectodermal dysplasia/ skin fragility syndrome: PKP1
Deafness, Autosomal Dominant 24: DFNA24
Multiple pterygium syndrome: CHRNG
Flavivirus Infections: IFNA2
Familial antiphospholipid syndrome: ATPLS
Glaucoma 1, Open Angle, N: GLC1N
DEAFNESS, AUTOSOMAL DOMINANT 50: MIR96
Alpha-B Crystallinopathy: CRYAB
Joubert syndrome 5: CEP290
Hyper-Ige Recurrent Infection Syndrome, Autosomal Dominant: STAT3
Auditory Neuropathy, Autosomal Dominant, 1: DIAPH3, TGFBR1
Insulin-Like Growth Factor I Deficiency: IGF1
Macrothrombocytopenia progressive deafness: MYH9
Deafness, Autosomal Dominant 2A: GJB3, KCNQ4
Naxos disease: JUP
Mohr-Tranebjaerg syndrome: TIMM8A
  A mitochondrial metabolism disease that is characterized by hearing loss that begins early in life, problems with movement, impaired vision, and behavior problems. (Human Disease Ontology, DOID_0050757)
Platyspondylic Lethal Skeletal Dysplasia, Torrance Type: COL2A1
Iron Overload: TF, FTH1, HAMP, SLC40A1, CP
Macular Dystrophy, Retinal, 2: PROM1
Cataract, Nuclear Progressive: CTRCT27
Heterotaxy, visceral, X-linked: ZIC3
Muscular Dystrophy, Congenital, Merosin-Positive: MDCMP
Deafness, Autosomal Dominant 16: DFNA16
